Organism: Homo sapiens
Source: Harmonizome dataset GeneRIF Biological Term Annotations
Set type: biological term
Association: gene-biological term associations from literature-supported statements describing functions of genes
Measurement: association by literature curation

Genes (19):
- ATP2C1 (ATPase secretory pathway Ca2+ transporting 1)
- BCL2 (BCL2 apoptosis regulator)
- EGFR (epidermal growth factor receptor)
- EGLN1 (egl-9 family hypoxia inducible factor 1)
- FGFR3 (fibroblast growth factor receptor 3)
- HRAS (HRas proto-oncogene, GTPase)
- HSD11B1 (hydroxysteroid 11-beta dehydrogenase 1)
- KIT (KIT proto-oncogene, receptor tyrosine kinase)
- KITLG (KIT ligand)
- KRAS (KRas proto-oncogene, GTPase)
- LUM (lumican)
- NOP53 (NOP53 ribosome biogenesis factor)
- PIK3CA (phosphatidylinositol-4,5-bisphosphate 3-kinase catalytic subunit alpha)
- POU5F1 (POU class 5 homeobox 1)
- TNFSF12 (TNF superfamily member 12)
- TNFSF13 (TNF superfamily member 13)
- TNFSF13B (TNF superfamily member 13b)
- TP53 (tumor protein p53)
- TP63 (tumor protein p63)

Gene set: seborrheic
